mantle zone of DTTh
Mus musculus (genes given as human orthologs), Harmonizome dataset Allen Brain Atlas Adult Mouse Brain Tissue Gene Expression Profiles

Set type: tissue
Association: gene-tissue associations by differential expression of gene across tissues
Measurement: gene expression by in situ hybridization

High expression (287):
TMEM131, GJC1, MYO5A, EML3, FRYL, EXTL3, PTPN4, IFNB1, RAMP3, ADARB2, KCNC2, ERO1B, SLC35E2B, MCU, LEF1, PLEKHG1, FLNB, PRKCD, IRAG1, PEAK1, MB21D2, NSMF, ABHD12B, LRTM2, SYT9,
SOCS6, LHFPL6, SH3D19, BMERB1, CEND1, FHDC1, PPP4R4, PTPN3, GRM1, SAMD5, ADGRA1, CCDC136, GPR12, RORA, GSS, ADARB1, UROS, RAB37, DDAH1, RHOU, TLN2, NTNG1, SECISBP2L, TAFA4, CRYBB3,
CLMN, ZMAT4, ZNF804A, GLRX2, IYD, SPTLC2, BOK, ANAPC7, TTC19, CRYBG1, CNTN4, ESYT2, KDM3B, GABRA4, IAH1, CACNA1C, PDP1, OSBPL5, RGS16, GPC1, MYO5C, RASL11A, AFAP1, CHRNA4, SHISAL1,
VANGL1, ADAMTS19, AVPI1, MRPS28, XYLT2, IGF1R, INPP4B, AMOTL1, RAB4A, GABRB2, TLCD4, NEK1, AGFG1, SLITRK6, GABBR2, RAB3C, GDF11, TSPAN14, EML1, HRH3, C11orf87, NIN, PPP2R5D, PDZD8, OLR1,
PRKCH, OGG1, NUP37, INPP5A, GLIPR2, LRRTM1, SHC3, RHOB, ANKRD34C, PAXX, NT5DC3, SHC1, SLC11A1, RBFOX1, FAM110B, FRAS1, GBE1, SCAI, PHKA2, GDPD5, CACNB2, PALM2AKAP2, ELMO1, CCDC134, TNNT1,
GALNT17, SLC25A37, KCNJ12, L1CAM, NRIP3, LAMP2, OGFRL1, ARL3, EHBP1, EPO, GRID2IP, CREG1, PLGRKT, F2R, UNC5C, PMVK, CACNA1G, RRP9, GABRD, MRGBP, SYNJ2, KCNQ3, POU5F2, GTF2IRD1, AKR1E2,
PPARD, ADAMTS15, MYO1B, PSMC3, HDAC9, PLCB4, TBC1D25, CHRNB2, FAR2, FAM20C, ZDHHC22, CAMK1D, SCUBE2, BOD1L1, TEKT5, CTNNBIP1, EPHA1, IFT57, CDYL, IRS2, DGKI, CTNNB1, RTTN, CTNND1, ZFAND6,
TP63, MEGF9, GGT7, REPS2, ATP11C, THEMIS, SIAH1, CAPN10, MIF4GD, ATP10A, PCP4, TCF7L2, TRPM6, KRT18, KLHL11, ZBTB38, OXSR1, SLC29A1, PRKG2, GRK3, SEPTIN10, LRRN2, REV1, RIMS3, RORB,
UNC80, SASH1, TAGAP, PRELID1, MICAL2, NDUFA10, RIT1, NCAPD3, STARD6, OPN3, NCEH1, DCLK2, GPR151, BLOC1S1, CWH43, DNAAF19, VWA3B, RSPO1, TTLL7, CD3D, RRAD, CNKSR3, PHACTR4, ATF4, ATOSB,
SNX31, MEFV, GPR4, PROX1, ZAP70, WNK2, CLVS1, TSPAN33, TSG101, CACNG5, KHDC4, SNUPN, SLITRK3, TMEM8B, DLGAP4, TMEM163, OAS2, CDKL5, B4GALT5, APBB2, SUB1, MCUB, LONP1, RASGEF1B, CENPC,
SNX29, CLVS2, YBEY, OR52B4, ABCA9, ATP2A2, ORC2, PKP2, ATP5F1D, TTC5, TMEM150A, SLC23A2, RNF220, RCSD1, SERGEF, MIEF2, MEDAG, ARL5C, FABP1, ALAS1, ADGRF5, KITLG, ITM2B, HEXIM1, ENDOU,
MARCO, STUM, CDAN1, SPTAN1, SCN2B, MED29, OXCT1, NOPCHAP1, WRAP73, RIMS2, DYNC1LI1, KCNIP4

Low expression (150):
GRXCR2, PAX9, STKLD1, MCEMP1, BEST2, CCL1, MTHFD2, RBMX2, DET1, GMDS, LYZL4, ADAM33, PPP1R3B, PABPC4, PTPRU, SERPINI1, SSBP2, GARIN5A, CPA1, GPR85, PARM1, NEU2, MED9, TSR3, EPB41L1,
PENK, NME8, ZG16, TRIQK, COL6A1, FIGNL1, LIPH, GCNT2, KCNC4, SRGAP3, GOLGA7B, LDOC1, DNASE2, TMEM117, LOXL4, NEK2, LHX4, ITIH1, CBLC, SEMA3A, BRD8, PGGHG, MARCHF1, FSCN3, GFPT2,
CYTIP, CAMP, PLEK, PKD1L3, LAIR1, SCG3, RHCG, COX16, WASHC1, FGF4, SLC26A8, COQ4, SLC5A11, RCAN1, PGR, EGLN3, ACTL7B, HCRTR2, SLC27A2, RYR2, ASPHD2, CNR1, BBS10, MOB3B, EFHD1,
SFRP1, CRHR1, IHH, FRG1, GORASP1, ADGRL2, POLD2, STK40, SLC19A2, CYP39A1, BMP8A, MTBP, PLD1, ENGASE, ABCC9, CCRL2, RWDD2B, RBL1, RHOQ, SOAT2, ITFG1, SRMS, MMP21, ARFIP1, REX1BD,
MRPS6, TNNI3, ARHGAP5, NGEF, TNFRSF11B, ARHGAP33, B4GALT6, AURKC, SSH2, MYOZ1, PKIG, SLC22A13, MKRN1, ERAP1, SOCS5, CRH, OTX1, CDKN1A, GLG1, GZMH, GNPNAT1, BIRC5, ART5, SAMD3, SLA,
FREM2, MLC1, PRRX1, SI, SCAMP3, SLC9B1, RGS1, MCM3AP, MEI1, OOSP2, CD200R1, ERP29, NEGR1, TGM6, RGS10, ACTR3, ALDH1L2, LEP, MAPRE1, THBD, ZNF362, KCNV2, GPR141, IGFBP6, LYSMD3
